Organism: Homo sapiens
Source: Enrichr library BioPlex 2017
Set type: proteins that physically interact with the named protein or belong to its complex
Resource: http://bioplex.hms.harvard.edu/

Genes (11):
ACTBL2 PACSIN1 PACSIN2 POTEKP FHL3 TMOD3 ACTC1 FBXW11 WDR47 ACTB PACSIN3

Set: COBL
